UBE2D2 (Homo sapiens): relations recorded in curated interaction databases

UBE2D2 interacts with AAK1 (IntAct/BioGRID) [PMID 27173435]; AASDHPPT (BioGRID) [PMID 26344197]; ACOX1 (IntAct/BioGRID) [PMID 26186194, 28514442, 33961781]; AHCYL1 (BioGRID) [PMID 22939629]; AMFR (IntAct/BioGRID/HPRD) [PMID 11724934, 19549727, 19690564, 29643511, 31061093]; ANAPC11 (BioGRID) [PMID 11739784, 12956947, 15256223, 16365295, 19826003, 20383333 and 5 more]; ANAPC2 (BioGRID) [PMID 12956947]; APP (IntAct) [PMID 32814053]; AREL1 (BioGRID) [PMID 25723849]; ARIH2 (IntAct/BioGRID) [PMID 19549727]; ARK2C (IntAct/BioGRID) [PMID 19690564, 26656854, 35246518]; ARL6IP6 (BioGRID) [PMID 26186194]; ARRDC3 (IntAct/BioGRID) [PMID 32296183]; ATCAY (IntAct) [PMID 16275660]; BARD1 (BioGRID) [PMID 12431996]; BFAR (IntAct/BioGRID) [PMID 19549727, 21068390]; BIRC2 (BioGRID) [PMID 11907583, 19258326, 21113135, 21393245, 30181285, 30523153 and 1 more]; BIRC3 (IntAct/DIP/BioGRID) [PMID 11724934, 11907583, 12525502, 16547522, 18784070, 21113135 and 5 more]; BIRC7 (IntAct/DIP/BioGRID) [PMID 16729033, 21113135, 22902369]; BIRC8 (IntAct/BioGRID) [PMID 19549727]; BMI1 (BioGRID) [PMID 29643511]; BRAP (BioGRID) [PMID 29643511]; BRCA1 (BioGRID) [PMID 19712108, 21113135]; BRD4 (BioGRID) [PMID 32416067]; BTRC (IntAct/BioGRID) [PMID 10531035, 18805092].
UBE2D2 interacts with CADPS2 (IntAct/BioGRID) [PMID 19690564]; CBL (BIND/IntAct/DIP/BioGRID/HPRD) [PMID 10514377, 15117950, 18632619, 18996392, 20675402, 22266821 and 9 more]; CBLB (IntAct/DIP/BioGRID) [PMID 22158902, 29326975, 29643511]; CBLC (BioGRID) [PMID 14661060, 20525694]; CCDC88A (IntAct/BioGRID) [PMID 27173435]; CCNB1 (BioGRID) [PMID 11739784]; CDKN1B (IntAct/BioGRID) [PMID 18805092, 19123975]; CHFR (IntAct/BioGRID) [PMID 11807090, 11912157, 19182791, 19549727, 29643511, 32296183]; CKS1B (IntAct) [PMID 18805092]; CNOT4 (BIND/IntAct/BioGRID/HPRD) [PMID 11823428, 15001359, 15062086, 16365295, 19690564, 26575292]; COP1 (BioGRID) [PMID 15103385, 16931761, 21625211]; CSNK1E (BioGRID) [PMID 33961781]; CTNNB1 (IntAct) [PMID 18805092]; CUEDC1 (IntAct/BioGRID) [PMID 32296183]; CUL1 (IntAct) [PMID 18805092, 24949976]; CUL3 (BioGRID) [PMID 19256485]; DCAF1 (BioGRID) [PMID 20870715]; DTX1 (IntAct/BioGRID) [PMID 19690564, 32948590]; DTX2 (IntAct/BioGRID) [PMID 32296183, 32937373]; DTX3 (IntAct/BioGRID) [PMID 19549727, 29643511]; DTX3L (IntAct/BioGRID/HPRD) [PMID 12670957, 19549727, 19818714]; DUSP14 (BioGRID) [PMID 33961781]; DUSP7 (IntAct) [PMID 24656772]; DVL3 (IntAct/BioGRID) [PMID 27173435]; DZIP3 (IntAct/BioGRID) [PMID 18206970, 19549727].
UBE2D2 interacts with EI24 (IntAct) [PMID 19549727]; ELF3 (IntAct) [PMID 19549727]; EPS15 (BioGRID) [PMID 17588522]; EYA4 (IntAct/BioGRID) [PMID 27173435]; F12 (BioGRID) [PMID 18838541]; FBXL3 (BioGRID) [PMID 10531035]; FBXO2 (BioGRID) [PMID 12140560, 16682404]; FBXO4 (BioGRID) [PMID 10531035]; FBXO7 (BioGRID) [PMID 10531035, 27503909]; FBXW2 (BioGRID) [PMID 10531035]; FCGR2A (BioGRID) [PMID 26186194]; FOXP3 (IntAct) [PMID 23973223]; FSD1 (IntAct/BioGRID) [PMID 26186194, 28514442]; GBP1 (IntAct) [PMID 18997778]; GNB2 (IntAct) [PMID 32814053]; HACE1 (BioGRID) [PMID 29643511]; HECTD1 (BioGRID) [PMID 29643511, 33853758]; HECTD3 (BioGRID) [PMID 29643511, 33607208, 35918322]; HECTD4 (BioGRID) [PMID 29643511]; HECW1 (BioGRID) [PMID 25723849]; HECW2 (BioGRID) [PMID 29643511]; HERC1 (BioGRID) [PMID 29643511]; HERC2 (BioGRID) [PMID 29643511]; HERC4 (BioGRID) [PMID 22496338, 29643511]; HERC5 (BioGRID) [PMID 29643511, 35671810].
UBE2D2 interacts with HIP1R (BioGRID) [PMID 33961781]; HSPA8 (HPRD) [PMID 14612456]; HUWE1 (BioGRID) [PMID 16213503, 25723849, 26393420, 26949039, 29643511, 34314700 and 1 more]; ING4 (BioGRID) [PMID 17363573]; ITCH (BioGRID) [PMID 11724934, 22496338, 25723849, 26245901, 29643511, 30017913]; KAT2B (BioGRID) [PMID 28286521, 33812169]; KAT5 (IntAct) [PMID 32814053]; KCMF1 (BioGRID) [PMID 15581609]; LNX1 (BioGRID) [PMID 11782429, 14990566, 22889411]; LNX2 (BioGRID) [PMID 26451611]; LRSAM1 (IntAct/BioGRID) [PMID 19549727]; LTN1 (IntAct/BioGRID) [PMID 19196968, 19690564, 29643511]; LUZP1 (IntAct/BioGRID) [PMID 27173435]; MAFF (BioGRID) [PMID 33961781]; MAP1LC3B (BioGRID) [PMID 33545068]; MAP3K1 (IntAct/BioGRID) [PMID 19690564]; MAPT (IntAct/BioGRID/HPRD) [PMID 14612456, 35063084]; MARCHF3 (IntAct/BioGRID) [PMID 19549727]; MARCHF5 (BioGRID) [PMID 19741096, 22308378, 23727017, 29643511, 31368599, 31819032 and 1 more]; MARCHF6 (BioGRID) [PMID 17848550]; MARCHF7 (BioGRID) [PMID 24905733]; MCM2 (BioGRID) [PMID 25963833]; MDM2 (IntAct/BioGRID) [PMID 10562557, 10722742, 11713287, 11724934, 14517261, 14769800 and 37 more]; MDM4 (IntAct/BioGRID) [PMID 20705607, 24127580]; MEX3A (BioGRID) [PMID 29643511].
UBE2D2 interacts with MEX3C (BioGRID) [PMID 29643511, 30095198]; MGRN1 (IntAct/BioGRID) [PMID 19549727]; MIB1 (IntAct/BioGRID) [PMID 19690564, 25747658]; MIB2 (BioGRID) [PMID 29643511]; MID1 (IntAct/BioGRID) [PMID 19549727, 21143188, 22613722, 25207814, 25278022, 32296183]; MID2 (IntAct/BioGRID) [PMID 21143188, 32296183]; MIX23 (BioGRID) [PMID 26344197]; MKRN3 (IntAct/BioGRID) [PMID 19549727]; MTAP (BioGRID) [PMID 26344197]; MUL1 (IntAct/BioGRID) [PMID 18213395, 19407830, 19690564, 28763789, 31929179, 35048531]; MYCBP2 (BioGRID) [PMID 29643511]; MYLIP (BioGRID) [PMID 21685362, 30079210]; NAT10 (BioGRID) [PMID 26882543]; NBR1 (BioGRID) [PMID 28322253]; NEDD4 (BioGRID/HPRD) [PMID 9182527, 9990509, 16701206, 17013377, 18632619, 19193720 and 11 more]; NEDD4L (BioGRID) [PMID 19953087, 20064473, 20542005, 22496338, 23695783, 27182664 and 5 more]; NEDD8 (IntAct/DIP/BioGRID) [PMID 17206147, 24949976]; NFKB1 (BioGRID) [PMID 9535861]; NFKBIA (BioGRID/HPRD) [PMID 10329681]; NFX1 (IntAct) [PMID 19690564]; NFYA (IntAct/BioGRID) [PMID 26186194, 28514442]; NKD2 (IntAct/BioGRID) [PMID 26186194, 28514442]; NPR1 (BioGRID) [PMID 28322253]; NSMCE1 (BioGRID) [PMID 22992278]; OBI1 (BioGRID) [PMID 34887419].
UBE2D2 interacts with OR5F1 (BioGRID) [PMID 26186194]; OTUB1 (IntAct/BioGRID) [PMID 19549727, 19615732, 20725033, 22124327, 22325355, 23287719 and 7 more]; PDZRN3 (BioGRID) [PMID 17576800]; PELI1 (BioGRID) [PMID 19264966]; PHF7 (IntAct/BioGRID) [PMID 32296183]; PHKA1 (BioGRID) [PMID 22939629]; PHRF1 (BioGRID) [PMID 29643511]; PJA1 (BioGRID/HPRD) [PMID 12036302, 21461837, 36074076]; PJA2 (IntAct/BioGRID/HPRD) [PMID 12036302, 19690564, 28345603]; PLEC (IntAct/BioGRID) [PMID 27173435]; PMAIP1 (BioGRID) [PMID 32913203]; POLL (BioGRID) [PMID 17588522]; POLM (BioGRID) [PMID 17588522]; PPIP5K2 (IntAct/BioGRID) [PMID 27173435]; PRKN (BioGRID) [PMID 12150907, 17553932, 20940148, 21694720, 24647965, 25375667 and 1 more]; PTEN (IntAct) [PMID 24656772]; QSER1 (IntAct/BioGRID) [PMID 27173435]; QSOX1 (BioGRID) [PMID 22582951]; RAD18 (BioGRID) [PMID 29643511]; RAF1 (BioGRID) [PMID 11676916]; RAG1 (BioGRID) [PMID 12629039, 19118899, 20122409, 26124138]; RBCK1 (BioGRID) [PMID 17006537, 29643511]; RBX1 (IntAct/BioGRID) [PMID 11574546, 16751180, 17116465, 17452440, 17609381, 18805092 and 37 more]; RC3H1 (BioGRID) [PMID 26489670]; RC3H2 (BioGRID) [PMID 26489670].
UBE2D2 interacts with RCHY1 (IntAct/DIP/BioGRID) [PMID 17568776, 18006823, 18344599, 19043414, 19483087, 20452352 and 3 more]; RDH12 (BioGRID) [PMID 26186194]; RELA (BioGRID) [PMID 14690596]; RFFL (BioGRID) [PMID 23695783, 23871895]; RFWD3 (IntAct/BioGRID) [PMID 19549727, 19690564]; RIGI (BioGRID) [PMID 17719635]; RING1 (IntAct/BioGRID) [PMID 19549727, 29643511, 32296183]; RLIM (IntAct/BioGRID) [PMID 19549727, 32416094, 36114200]; RMND5B (IntAct/BioGRID) [PMID 19690564]; RNF10 (IntAct/BioGRID) [PMID 19549727, 26186194, 28514442, 29643511, 33961781]; RNF103 (IntAct/BioGRID) [PMID 19690564]; RNF11 (BIND/IntAct/BioGRID/HPRD) [PMID 14562029, 15231748, 19549727, 19690564, 32296183]; RNF111 (IntAct/BioGRID) [PMID 19549727, 19690564, 23530056, 26656854, 28647409, 36142504]; RNF114 (IntAct/BioGRID) [PMID 19549727, 26186194, 28514442, 28625874, 29643511, 33961781]; RNF115 (IntAct/BioGRID) [PMID 18819927, 19690564, 23418353, 32296183, 33139700, 35343654]; RNF122 (BioGRID) [PMID 20553626]; RNF123 (BioGRID) [PMID 29643511]; RNF125 (IntAct/BioGRID) [PMID 19549727]; RNF126 (IntAct/BioGRID) [PMID 19549727, 22992278, 23277564, 23418353, 29643511, 32296183 and 3 more]; RNF13 (IntAct/BioGRID) [PMID 19690564, 31048496]; RNF130 (IntAct/BioGRID) [PMID 16549277, 19690564]; RNF135 (BioGRID) [PMID 19484123]; RNF138 (IntAct/BioGRID) [PMID 19549727]; RNF14 (IntAct/BioGRID) [PMID 19549727, 29643511]; RNF146 (BioGRID) [PMID 25327252].
UBE2D2 interacts with RNF150 (IntAct/BioGRID) [PMID 19690564]; RNF151 (BioGRID) [PMID 22992278]; RNF166 (IntAct/BioGRID) [PMID 19549727, 33545631]; RNF167 (IntAct/BioGRID) [PMID 19690564, 29643511, 33650289, 35114100, 35887194]; RNF168 (BioGRID) [PMID 29643511, 30529286, 36331508]; RNF170 (BioGRID) [PMID 25882839, 29643511]; RNF181 (IntAct/BioGRID) [PMID 19690564, 26711259, 29643511]; RNF185 (IntAct/BioGRID) [PMID 19549727, 29643511, 32296183]; RNF186 (IntAct/BioGRID) [PMID 19690564]; RNF19A (BioGRID) [PMID 29643511]; RNF19B (BioGRID) [PMID 29643511]; RNF2 (IntAct/BioGRID) [PMID 11513855, 19549727, 22902369, 29643511, 32296183]; RNF20 (BioGRID) [PMID 29643511]; RNF213 (BioGRID) [PMID 29643511]; RNF216 (BioGRID) [PMID 29643511, 31087003]; RNF220 (BioGRID) [PMID 29643511]; RNF224 (BioGRID) [PMID 29643511]; RNF25 (IntAct/BioGRID) [PMID 14517261, 19549727, 19690564, 24901938, 26186194, 26475854 and 2 more]; RNF26 (IntAct/BioGRID) [PMID 19549727, 19690564]; RNF31 (IntAct/DIP/BioGRID) [PMID 17006537, 26789245, 29643511, 30017913]; RNF34 (BioGRID) [PMID 15069192]; RNF38 (IntAct/BioGRID) [PMID 19549727, 23973461, 25801170, 31048496]; RNF4 (IntAct/BioGRID) [PMID 19549727, 19690564, 23530056, 23560854, 25960396, 27678051 and 2 more]; RNF40 (BioGRID) [PMID 29643511]; RNF43 (IntAct/BioGRID) [PMID 18313049, 19690564].
UBE2D2 interacts with RNF5 (BIND/IntAct/DIP/BioGRID/HPRD) [PMID 14667819, 19549727, 20152160, 29643511, 32296183, 36074076]; RNF7 (IntAct/BioGRID) [PMID 19549727, 24438103, 36395886, 36608670]; RNF8 (IntAct/BioGRID) [PMID 19690564, 32296183]; RNFT1 (IntAct) [PMID 19690564]; RPS17 (IntAct) [PMID 19549727]; RPS27A (IntAct/DIP/HPRD) [PMID 14612456, 18264111, 20152160, 20705607, 22902369]; RPS7 (IntAct) [PMID 19549727]; RSPRY1 (IntAct/BioGRID) [PMID 19549727, 29643511]; RTF2 (BioGRID) [PMID 29643511]; SEC24B (IntAct/BioGRID) [PMID 27173435]; SELENBP1 (BioGRID) [PMID 33961781]; SIAH1 (IntAct/BioGRID) [PMID 18536714, 19224863, 19549727, 19690564, 33591310]; SIAH2 (BioGRID) [PMID 16174773, 19224863, 22065755, 23695783]; SKP1 (IntAct) [PMID 18805092]; SKP2 (IntAct) [PMID 18805092]; SMURF1 (BioGRID) [PMID 20804422, 25723849, 29643511]; SMURF2 (BioGRID) [PMID 25723849, 27182664]; SNCA (BioGRID) [PMID 31207024]; SNURF (IntAct) [PMID 19690564]; SOCS6 (BioGRID) [PMID 21030588]; SPOP (IntAct/BioGRID) [PMID 24656772, 26344096, 34795264]; SPRY2 (IntAct/BioGRID) [PMID 26186194, 28514442]; SQSTM1 (BioGRID) [PMID 28322253, 31241013]; STAM2 (BioGRID) [PMID 17588522]; STK11 (BioGRID) [PMID 21860411].
UBE2D2 interacts with STUB1 (IntAct/BioGRID/HPRD) [PMID 11676916, 14612456, 15447663, 15911628, 15936278, 16275660 and 20 more]; SYVN1 (BioGRID) [PMID 11724934, 14593114, 21987572, 23695783, 32916628, 36074076]; TAX1BP3 (BioGRID) [PMID 22939629]; THAP8 (IntAct/BioGRID) [PMID 26186194, 28514442]; TIAL1 (BioGRID) [PMID 22939629]; TMEM192 (BioGRID) [PMID 33545068]; TOPORS (IntAct/BioGRID) [PMID 19690564]; TP53 (IntAct/BioGRID) [PMID 20705607, 35048531]; TPT1 (BioGRID) [PMID 28846114]; TRAF2 (BioGRID) [PMID 29643511, 34117217]; TRAF6 (IntAct/BioGRID) [PMID 19549727, 29326975, 29643511, 32296183]; TRAF7 (IntAct/BioGRID) [PMID 19549727]; TRAIP (BioGRID) [PMID 17544371]; TRIB1 (IntAct) [PMID 15741320]; TRIM10 (BioGRID) [PMID 21143188]; TRIM11 (BioGRID) [PMID 21143188, 36192394]; TRIM13 (BioGRID) [PMID 17314412]; TRIM17 (IntAct/BioGRID) [PMID 19549727, 21143188, 22493164]; TRIM2 (IntAct/BioGRID) [PMID 19549727, 36481767]; TRIM21 (BioGRID) [PMID 16297862, 16403452, 16472766, 19675099, 35048968, 35770730 and 1 more]; TRIM23 (BioGRID) [PMID 15684077, 16413270, 28681414]; TRIM25 (IntAct/BioGRID) [PMID 17418098, 19549727, 22350887, 27425606, 29117863, 29643511]; TRIM26 (IntAct/BioGRID) [PMID 19549727]; TRIM27 (IntAct/BioGRID) [PMID 19549727, 21143188, 29643511]; TRIM28 (BioGRID) [PMID 20864041, 29643511].
UBE2D2 interacts with TRIM3 (BioGRID) [PMID 24393003, 36481767]; TRIM31 (IntAct/BioGRID) [PMID 19549727, 21143188]; TRIM32 (BioGRID) [PMID 21143188, 23408431, 25701873]; TRIM33 (BioGRID) [PMID 29643511]; TRIM34 (BioGRID) [PMID 35065966]; TRIM35 (IntAct/BioGRID) [PMID 19549727]; TRIM36 (BioGRID) [PMID 19232519]; TRIM37 (BioGRID) [PMID 21143188, 30254148]; TRIM38 (BioGRID) [PMID 21143188]; TRIM39 (IntAct/BioGRID) [PMID 19549727, 22493164, 32296183]; TRIM41 (BioGRID) [PMID 17893151]; TRIM43 (IntAct/BioGRID) [PMID 19549727]; TRIM45 (BioGRID) [PMID 21143188]; TRIM46 (BioGRID) [PMID 29643511]; TRIM47 (BioGRID) [PMID 29291351]; TRIM5 (IntAct/BioGRID) [PMID 12878161, 18312418, 19549727]; TRIM50 (IntAct/BioGRID) [PMID 21143188, 32296183]; TRIM54 (IntAct/BioGRID) [PMID 23695783, 32296183]; TRIM55 (IntAct/BioGRID) [PMID 19549727]; TRIM62 (BioGRID) [PMID 26488816, 27779380, 29073062, 33093067]; TRIM63 (BioGRID) [PMID 21764995, 23695783]; TRIM65 (BioGRID) [PMID 29643511]; TRIM67 (BioGRID) [PMID 36215168]; TRIM7 (BioGRID) [PMID 21143188]; TRIM8 (IntAct/BioGRID) [PMID 19549727, 22084099].
UBE2D2 interacts with TRIP12 (BioGRID) [PMID 29643511]; TTC1 (BioGRID) [PMID 22939629]; TTC3 (BioGRID) [PMID 20059950, 29643511]; TXN (IntAct/BioGRID) [PMID 19690162, 22939629]; UBA1 (BIND/IntAct/BioGRID) [PMID 11807090, 16142244, 16365295, 17597759, 18805092, 19250909 and 17 more]; UBA3 (BioGRID) [PMID 29643511]; UBA5 (BioGRID) [PMID 29643511]; UBA52 (IntAct/DIP/HPRD) [PMID 14612456, 18264111, 20152160, 20705607, 22902369]; UBA6 (BioGRID) [PMID 17580310, 17597759, 19250909, 28134249, 29643511]; UBASH3B (BioGRID) [PMID 17588522]; UBB (IntAct/DIP/BioGRID/HPRD) [PMID 14612456, 18264111, 20152160, 20705607, 22902369, 26186194 and 3 more]; UBC (IntAct/DIP/BioGRID/HPRD) [PMID 14612456, 18264111, 20152160, 20705607, 22325355, 22496338 and 9 more]; UBD (BioGRID) [PMID 30718280]; UBE2D1 (BioGRID) [PMID 22939629]; UBE2F (BioGRID) [PMID 26344197]; UBE2I (BioGRID) [PMID 26344197]; UBE2K (BioGRID) [PMID 26344197]; UBE2L3 (BioGRID) [PMID 22939629]; UBE2M (BioGRID) [PMID 22939629]; UBE2R2 (BioGRID) [PMID 26344197]; UBE2V1 (BioGRID) [PMID 22939629]; UBE3A (BioGRID) [PMID 7724550, 9182527, 9990509, 19325566, 23695783, 24743594 and 6 more]; UBE3C (BioGRID) [PMID 14517261, 25723849, 29643511, 34551297]; UBE4A (IntAct/BioGRID) [PMID 19690564]; UBE4B (IntAct/DIP/BioGRID) [PMID 20696396, 21317885, 25801170, 29326975, 35669517].
UBE2D2 interacts with UBOX5 (IntAct/BioGRID) [PMID 19549727]; UBQLN1 (BioGRID) [PMID 22939629]; UBR1 (BioGRID) [PMID 29643511]; UBR2 (BioGRID) [PMID 29643511]; UBR3 (BioGRID) [PMID 29643511]; UBR4 (BioGRID) [PMID 29643511]; UBR5 (BioGRID) [PMID 11714696, 19287380, 21127351, 23027739, 26949039, 29643511 and 2 more]; UBTD1 (IntAct/BioGRID) [PMID 24211586, 32296183, 33961781]; UBXN7 (BioGRID) [PMID 22939629]; UFL1 (IntAct) [PMID 19690564]; UFM1 (BioGRID) [PMID 19690564]; UHRF1 (BioGRID) [PMID 36189882]; UHRF2 (IntAct/BioGRID) [PMID 19690564]; USP9X (BioGRID) [PMID 22939629]; UVSSA (BioGRID) [PMID 29323787]; VHL (BioGRID) [PMID 22086907, 35205757]; VPS11 (BioGRID) [PMID 29643511]; VPS18 (BioGRID) [PMID 16996030]; WSB1 (BioGRID) [PMID 27273569]; WWP1 (BioGRID) [PMID 25723849, 29518962]; WWP2 (BioGRID) [PMID 22496338, 25071155, 25723849, 35331737]; XIAP (IntAct/BioGRID) [PMID 11724934, 12525502, 19549727, 21113135, 23259674, 25801170 and 2 more]; ZAP70 (IntAct/DIP) [PMID 22266821]; ZNF598 (BioGRID) [PMID 28685749]; ZNFX1 (IntAct) [PMID 19549727].
UBE2D2 interacts with ZNRD2 (BioGRID) [PMID 22939629]; ZNRF1 (IntAct/BioGRID) [PMID 19549727, 19690564, 29626159, 32296183]; ZNRF2 (BioGRID) [PMID 19690564, 32265276]; ZNRF4 (IntAct/BioGRID) [PMID 19690564]; ZPR1 (BioGRID) [PMID 22939629]; ZRANB1 (BioGRID) [PMID 35944360].
UBE2D2 is in a complex with HSPA8 (CORUM) [PMID 14612456]; MAPT (CORUM) [PMID 14612456]; STUB1 (CORUM) [PMID 14612456].